quinapril pharmacodynamics pathway
Homo sapiens, Rat Genome Database Pathway Ontology annotations

The pathway of quinapril-target interaction and of the biochemical or physiological responses to drug. The drug is an ACE inhibitor used for the treatment of hypertension and also for other cardiovascular and kidney diseases. Genetic variations can cause differences in the response of the organism to the drug.

Identifier: PW:0001715
Parent terms: is a ACE inhibitor pharmacodynamics pathway; is a quinapril drug pathway
Evidence codes: EXP inferred from experiment

Genes annotated directly: EXP from SMPDB (4):
- ACE (angiotensin I converting enzyme)
- AGT (angiotensinogen)
- AGTR1 (angiotensin II receptor type 1)
- REN (renin)
